# oxidoreductase activity, acting on paired donors, with incorporation or reduction of molecular oxygen, NAD(P)H as one donor, and incorporation of one atom of oxygen

Organism: Nakaseomyces glabratus CBS 138
Source: Gene Ontology annotations
Aspect: molecular function
Evidence codes: IEA electronic annotation

Catalysis of an oxidation-reduction (redox) reaction in which hydrogen or electrons are transferred from NADH or NADPH and one other donor, and one atom of oxygen is incorporated into one donor.

Genes annotated directly (1):
- CAGL0F08239g: enables, IEA

Identifier: GO:0016709
Parent terms: is a monooxygenase activity; is a oxidoreductase activity, acting on paired donors, with incorporation or reduction of molecular oxygen
Child terms with annotated genes: 2-octaprenyl-6-methoxyphenol hydroxylase activity (1)
